Functional Gastrointestinal Disorders
Homo sapiens, Enrichr library DisGeNET

Set type: genes associated with a disease
Resource: https://www.disgenet.org

Genes (22):
ABCC2, ADRA2C, BDNF, CCK, CHD8, CSF3, EDN1, FAAH, GAST, GPBAR1, KEAP1, MTHFR, MTR, MYLK, NFE2L2, NPSR1, NR1H4, PARM1, POMC, SLC6A2, SLC6A4, TLR4
